digestive tract development (GO:0048565)
Caenorhabditis elegans, WormEnrichr library GO Biological Process AutoRIF

Set type: genes linked to the term through PubMed papers that mention both

Genes (72):
skn-1 nhr-80 ins-1 elt-2 cyb-1 isp-1 unc-63 sec-8 nhr-49 mdl-1 lin-35 ins-11 unc-38 hmp-2 pop-1 mml-1 mab-20 act-5 sma-5 cua-1 unc-40 pha-4 glp-4 cebp-1 madd-2
igdb-2 pkc-3 ins-35 wts-1 vang-1 daf-2 pal-1 ins-7 daf-28 gpdh-2 hlh-30 unc-29 end-1 elt-4 mxl-2 efn-4 nhr-40 sax-3 wee-1.3 ifg-1 aak-2 sta-2 erm-1 sod-3 sek-1
cnnm-5 lig-4 elt-7 med-1 peel-1 daf-7 pdfr-1 vit-6 fath-1 mlt-10 unc-6 nipi-3 lin-12 smo-1 mxl-1 end-3 daf-16 alfa-1 cdk-1 lin-23 cdc-25.2 egl-45
